# LENG8

Organism: Homo sapiens
Source: Enrichr library BioPlex 2017
Set type: proteins that physically interact with the named protein or belong to its complex
Resource: http://bioplex.hms.harvard.edu/

Genes (13):
ODAD4, CCDC59, CRYAB, MECP2, ZNF263, ZNF324B, PIP4K2A, ZSCAN31, IL27RA, LGALS3BP, PPP1CC, WDR55, ZNF512
